Gene list: central retinal artery occlusion
Species: Homo sapiens
Database: Harmonizome dataset DISEASES Text-mining Gene-Disease Association Evidence Scores
Description: A retinal artery occlusion characterized by blockage of blood flow through the central retinal artery. (Human Disease Ontology, DOID_13098)
Set type: disease
Association: gene-disease associations from automated text-mining of biomedical literature
Measurement: association by text-mining

Genes (33):
- PLAT (plasminogen activator, tissue type)
- BLOC1S6 (biogenesis of lysosomal organelles complex 1 subunit 6)
- SLC17A8 (solute carrier family 17 member 8)
- PSD (pleckstrin and Sec7 domain containing)
- SERPINA10 (serpin family A member 10)
- GSAP (gamma-secretase activating protein)
- F5 (coagulation factor V)
- IKBKG (inhibitor of nuclear factor kappa B kinase regulatory subunit gamma)
- SLC17A6 (solute carrier family 17 member 6)
- EHF (ETS homologous factor)
- GZMM (granzyme M)
- SLC17A7 (solute carrier family 17 member 7)
- HTN3 (histatin 3)
- CD59 (CD59 molecule (CD59 blood group))
- PROS1 (protein S)
- PITX1 (paired like homeodomain 1)
- PIGA (phosphatidylinositol glycan anchor biosynthesis class A)
- FOXO4 (forkhead box O4)
- CRP (C-reactive protein)
- POU2F3 (POU class 2 homeobox 3)
- OR10K2 (olfactory receptor family 10 subfamily K member 2)
- PNMA2 (PNMA family member 2)
- F2 (coagulation factor II, thrombin)
- PRTN3 (proteinase 3)
- HIF1A (hypoxia inducible factor 1 subunit alpha)
- MPIG6B (megakaryocyte and platelet inhibitory receptor G6b)
- MTHFR (methylenetetrahydrofolate reductase)
- PLG (plasminogen)
- CD55 (CD55 molecule (Cromer blood group))
- F8 (coagulation factor VIII)
- IGFBP1 (insulin like growth factor binding protein 1)
- MAP2 (microtubule associated protein 2)
- MPO (myeloperoxidase)
